Gene list: as2o3
Species: Homo sapiens
Database: Harmonizome dataset GeneRIF Biological Term Annotations
Set type: biological term
Association: gene-biological term associations from literature-supported statements describing functions of genes
Measurement: association by literature curation

Genes (36):
- AKT1 (AKT serine/threonine kinase 1)
- AKT2 (AKT serine/threonine kinase 2)
- BCL2 (BCL2 apoptosis regulator)
- BIRC5 (baculoviral IAP repeat containing 5)
- CASP3 (caspase 3)
- CAT (catalase)
- CCND1 (cyclin D1)
- CCNE1 (cyclin E1)
- CDKN1B (cyclin dependent kinase inhibitor 1B)
- CDKN2A (cyclin dependent kinase inhibitor 2A)
- CDKN2B (cyclin dependent kinase inhibitor 2B)
- CTNNB1 (catenin beta 1)
- DACT1 (dishevelled binding antagonist of beta catenin 1)
- FLT4 (fms related receptor tyrosine kinase 4)
- HIF1A (hypoxia inducible factor 1 subunit alpha)
- MAPK14 (mitogen-activated protein kinase 14)
- MAPK8 (mitogen-activated protein kinase 8)
- MCL1 (MCL1 apoptosis regulator, BCL2 family member)
- MMP2 (matrix metallopeptidase 2)
- MMP9 (matrix metallopeptidase 9)
- MTOR (mechanistic target of rapamycin kinase)
- NCF1 (neutrophil cytosolic factor 1)
- NCF2 (neutrophil cytosolic factor 2)
- NDRG1 (N-myc downstream regulated 1)
- PMAIP1 (phorbol-12-myristate-13-acetate-induced protein 1)
- PSMB1 (proteasome 20S subunit beta 1)
- PTGS2 (prostaglandin-endoperoxide synthase 2)
- PTPN6 (protein tyrosine phosphatase non-receptor type 6)
- RAC1 (Rac family small GTPase 1)
- RASSF1 (Ras association domain family member 1)
- RPS6KA5 (ribosomal protein S6 kinase A5)
- SOCS1 (suppressor of cytokine signaling 1)
- TGFB1 (transforming growth factor beta 1)
- TP53 (tumor protein p53)
- VEGFA (vascular endothelial growth factor A)
- VEGFC (vascular endothelial growth factor C)
